# GO0090307 spindle assembly involved in mitosis

Organism: Homo sapiens
Source: miEAA, miRWalk GO mature

microRNAs (45):
- hsa-let-7b-5p
- hsa-miR-1-3p
- hsa-miR-10a-5p
- hsa-miR-122-5p
- hsa-miR-124-3p
- hsa-miR-133a-3p
- hsa-miR-146b-5p
- hsa-miR-149-3p
- hsa-miR-149-5p
- hsa-miR-155-5p
- hsa-miR-16-5p
- hsa-miR-17-5p
- hsa-miR-185-5p
- hsa-miR-186-5p
- hsa-miR-192-5p
- hsa-miR-193b-3p
- hsa-miR-196a-5p
- hsa-miR-200c-3p
- hsa-miR-20a-5p
- hsa-miR-221-3p
- hsa-miR-222-3p
- hsa-miR-23a-3p
- hsa-miR-23b-3p
- hsa-miR-26b-5p
- hsa-miR-27a-3p
- hsa-miR-30a-5p
- hsa-mir-31
- hsa-miR-31-3p
- hsa-miR-31-5p
- hsa-miR-320c
- hsa-miR-324-5p
- hsa-miR-331-3p
- hsa-miR-335-5p
- hsa-miR-340-5p
- hsa-miR-34a-5p
- hsa-miR-375-3p
- hsa-miR-378a-3p
- hsa-miR-423-5p
- hsa-miR-484
- hsa-miR-505-3p
- hsa-miR-615-3p
- hsa-miR-7-5p
- hsa-miR-9-5p
- hsa-miR-92a-3p
- hsa-miR-92b-3p
